GO term: late endosome to vacuole transport
Species: Rattus norvegicus
Database: Gene Ontology annotations
Description: The directed movement of substances from late endosomes to the vacuole. In yeast, after transport to the prevacuolar compartment, endocytic content is delivered to the late endosome and on to the vacuole. This pathway is analogous to endosome to lysosome transport.
Identifier: GO:0045324
Parent terms: is a vacuolar transport; is a vesicle-mediated transport
Child terms with annotated genes: late endosome to vacuole transport via multivesicular body sorting pathway (11)
Aspect: biological process
Evidence codes: IBA biological aspect of ancestor; IEA electronic annotation; ISO sequence orthology

Genes annotated directly (2):
- Chmp7 (charged multivesicular body protein 7): involved in, IEA; ISO
- Pik3r4 (phosphoinositide-3-kinase, regulatory subunit 4): involved in, IEA; IBA

Genes annotated directly: involved in, IBA (6):
Becn1, Chmp1b2, Chmp1a, Chmp3, Chmp2b, Becn2

Further genes annotated to more specific terms (10):
Stam, Vps36, Chmp4c, Vps25, Vps28, Chmp5, Vta1, Snf8, Ptpn23, Chmp4bl1
